GO term: dorsal spinal cord interneuron anterior axon guidance
Species: Mus musculus
Database: Gene Ontology annotations
Description: The process in which the migration of an axon growth cone of a dorsal spinal cord interneuron is directed to a specific target site in the anterior direction along the anterior-posterior body axis in response to a combination of attractive and repulsive cues. The anterior-posterior axis is defined by a line that runs from the head or mouth of an organism to the tail or opposite end of the organism.
Identifier: GO:0097380
Parent terms: is a anterior/posterior axon guidance; is a dorsal spinal cord interneuron axon guidance
Aspect: biological process
Evidence codes: ISS sequence or structural similarity

Genes annotated directly (1):
- Lhx9 (LIM homeobox protein 9): involved in, ISS
